phosphoglycerate mutase activity
Mus musculus, Gene Ontology annotations

Catalysis of the reaction: (2R)-2-phosphoglycerate = (2R)-3-phosphoglycerate.

Identifier: GO:0004619
Synonyms: PGM
Parent terms: is a intramolecular phosphotransferase activity
Aspect: molecular function
Evidence codes: IBA biological aspect of ancestor; IDA direct assay; IEA electronic annotation; ISO sequence orthology; ISS sequence or structural similarity

Genes annotated directly (3):
- Pgam2 (phosphoglycerate mutase 2): enables, IDA PMID:11250083; IDA PMID:15665293; IDA (part of canonical glycolysis) PMID:23951293; IDA PMID:24786789; 7 more
- Pgam1 (phosphoglycerate mutase 1): enables, IDA PMID:11250083; IDA (occurs in blood) PMID:2824255; IDA (occurs in brain) PMID:2824255; IDA (occurs in testis) PMID:2824255; 6 more
- Bpgm (2,3-bisphosphoglycerate mutase): enables, IEA
